Organism: Homo sapiens
Source: Harmonizome dataset HMDB Metabolites of Enzymes
Set type: metabolite
Association: protein-metabolite associations by manual literature curation
Measurement: association by literature curation

Genes (10):
ADRA1A HRH1 CYP2B6 CYP2D6 HTR7 HRH2 HTR2A ADRA2A ABCB1 CYP3A4

Set: Epinastine
A benzazepine that is 6,11-dihydro-5H-dibenzo[b,e]azepine in which the azepine ring is fused to the e side of 4,5-dihydro-1H-imidazol-2-amine. (Chemical Entities of Biological Interest Ontology, CHEBI_51032)
Link: http://www.hmdb.ca/metabolites/HMDB14889
